Organism: Mus musculus (genes given as human orthologs)
Source: Harmonizome dataset MPO Gene-Phenotype Associations
Set type: phenotype
Association: gene-phenotype associations from phenotyping studies of knockout mice
Measurement: association by various assays depending on phenotype

Genes (8):
- ASIP (agouti signaling protein)
- ATP7A (ATPase copper transporting alpha)
- HTR2C (5-hydroxytryptamine receptor 2C)
- MCOLN3 (mucolipin TRP cation channel 3)
- MITF (melanocyte inducing transcription factor)
- NTRK1 (neurotrophic receptor tyrosine kinase 1)
- OCA2 (OCA2 melanosomal transmembrane protein)
- TYR (tyrosinase)

Gene set: variegated coat color
an irregular and random patchwork of two or more colors in the coat (Mammalian Phenotype Ontology, MP_0005366)
Link: http://www.informatics.jax.org/searches/Phat.cgi?id=MP:0005366
